Organism: Homo sapiens
Source: Gene Ontology annotations
Aspect: biological process
Further genes annotated only to more specific terms: 351
Evidence codes: IDA direct assay; IEA electronic annotation; IMP mutant phenotype

Genes annotated directly (11):
- RAB11B (RAB11B, member RAS oncogene family): involved in, IMP (has input MYO5A) PMID:24006491; IEA
- SYNE3 (spectrin repeat containing nuclear envelope family member 3): involved in, IDA (has input VIM) PMID:22518138
- MACF1 (microtubule actin crosslinking factor 1): involved in, IEA
- RAB11A (RAB11A, member RAS oncogene family): involved in, IMP (has input MYO5A) PMID:24006491; IEA
- NPC1 (NPC intracellular cholesterol transporter 1): involved in, IDA PMID:23360953
- GET1 (guided entry of tail-anchored proteins factor 1): involved in, IEA
- RAB10 (RAB10, member RAS oncogene family): involved in, IMP (has input MYO5A; occurs in endosome membrane) PMID:24006491
- BID (BH3 interacting domain death agonist): involved in, IDA PMID:21041309
- TIMM22 (translocase of inner mitochondrial membrane 22): involved in, IEA
- BRAF (B-Raf proto-oncogene, serine/threonine kinase): involved in, IDA PMID:23010278
- FRMPD1 (FERM and PDZ domain containing 1): involved in, IMP PMID:18566450

GO term: establishment of protein localization to membrane
The directed movement of a protein to a specific location in a membrane.
Identifier: GO:0090150
Synonyms: establishment of protein localisation in membrane; establishment of protein localization in membrane
Parent terms: is a establishment of protein localization; is a localization within membrane
Child terms with annotated genes: protein targeting to membrane (242); protein transport into membrane raft (3); protein import into peroxisome membrane (6); protein insertion into membrane (60); establishment of protein localization to plasma membrane (50); establishment of protein localization to endoplasmic reticulum membrane (3); neurotransmitter receptor transport to plasma membrane (11); extraction of mislocalized protein from membrane (2); establishment of protein localization to postsynaptic membrane (12)
